foxi1
Homo sapiens, Harmonizome dataset GeneRIF Biological Term Annotations

forkhead box I1. This gene belongs to the forkhead family of transcription factors which is characterized by a distinct forkhead domain. The specific function of this gene has not yet been determined; however, it is possible that this gene plays an important role in the development of the cochlea and vestibulum, as well as embryogenesis. Mutations in this gene may be associated with the common cavity phenotype. Two transcript variants encoding different isoforms have been found for this gene. [provided by RefSeq, Jul 2008] (NCBI Entrez Gene Database, 2299)

Set type: biological term
Association: gene-biological term associations from literature-supported statements describing functions of genes
Measurement: association by literature curation

Genes (3):
- KCNJ10 (potassium inwardly rectifying channel subfamily J member 10)
- SLC26A4 (solute carrier family 26 member 4)
- FOXI1 (forkhead box I1)
